hsa-miR-892a
Homo sapiens, Harmonizome dataset TargetScan Predicted Nonconserved microRNA Targets

Link: http://www.targetscan.org/cgi-bin/targetscan/vert_70/targetscan.cgi?mirg=hsa-miR-892a
Set type: microRNA
Association: target gene-microRNA associations predicted using nonconserved miRNA seed sequences
Measurement: association by computational motif search

Genes (389):
GAREM1, IBA57, HECTD2, LHCGR, HIGD1A, CFAP68, ZNF569, RPL31, RDH11, SNRPE, PCK2, SAXO1, ARIH2, KLHL28, PSAT1, ADCY9, MAGEB18, LIMK2, TRIM33, QKI, ATXN1, LPCAT2, RGS13, HMMR, BTF3,
GLT6D1, TCF12, TCEA1, JMJD4, ATF1, GADL1, RSRP1, C11orf86, VCAN, MYSM1, NDUFB6, TRAM1L1, RAB6C, NEDD4, TAF1A, KIF13B, PRKAR2B, SLC8A3, ILDR1, SLC25A37, LYPD1, PPM1D, MRPS9, UGGT1, VRK1,
CAP2, SNTN, COQ10B, ATP6V0D2, VPS29, HLA-DPB1, CFAP73, LIG3, BPY2, UPP2, ERMP1, CORO2A, PTPN2, ZXDA, LINC03122, DOCK10, GJA1, SLC9A2, ZNF81, GAS2, GLIPR1L2, PIGL, PIGH, MCMDC2, P2RY6,
BPY2B, GBE1, CREBZF, WDR35, PPIA, BPY2C, RHPN2, RAB8B, NARS1, TRAK2, PBXIP1, MYLK, PDE4D, POU5F1B, LNPEP, POU5F1, TMEM220, HADH, TXNL4B, OVOL1, CHRNA5, GDAP1, PKNOX1, PRICKLE2, KCNN3,
NTRK2, SLC26A7, TMEM144, SUV39H2, ABCC4, ATP11A, ZNF497, ACTC1, DSCC1, SYT10, RTL8A, DUS4L, ASB7, PAPOLB, RNF144B, FCHO2, CNOT7, CDKN2AIP, PRKACB, FAM3C, PREX2, SFRP4, GLCE, FYRD1, THAP10,
DENND4C, RIOX2, LRATD1, MYO16, YPEL1, COMMD6, GPRIN3, RIGI, MMP11, CLDN2, STK17A, RET, EVL, FNDC9, RCHY1, RAB3IP, GTF2E1, PDE1C, MAST4, RNF138, NRN1, KCNG3, TBC1D1, TMEM52B, APLP2,
ACTR1A, ZNF365, SEH1L, RGS3, AHDC1, SPAG8, P4HA3, CLGN, PCDH11Y, DCP2, ARL1, BRD4, WDR17, PAQR9, XRCC5, METTL1, UTS2B, ANKRD12, FAM9C, SLC39A6, KAT2B, DPEP1, MAP7D3, CPEB4, B3GNT5,
SEC23IP, SMIM43, EVI5L, ZNF473, ZNF501, PAK6, XYLT2, NIPAL1, GCH1, TAF9, USP18, HSPB3, PTGIS, ADIPOQ, FAM53C, ISCU, PRKAA1, SFI1, GLRA2, RELCH, CHMP2B, PRKAR1A, ACADL, HDAC9, SPIN4,
TMEM243, HABP2, SLC35E3, C4orf33, CEP170, MYBL1, LOX, PLRG1, ZNF714, CDX2, PLSCR4, TMEM61, ARMC1, PDAP1, LOC100130705, CCDC73, ARF6, MANEA, ZNF805, AIRIM, TTC22, PDCD2, CLUL1, MTRFR, INTS6,
FNBP1L, FAM13A, COL8A1, PADI2, BTBD7, ST8SIA4, TMEM39A, PTPN14, SMG9, HOXB9, ZNF704, SLC71A1, MAP4K5, BOD1L1, FGD4, HMGCR, LIMCH1, CCDC179, FLG2, GNB4, CLXN, NDRG3, PURB, WDR26, MSTN,
SRGN, PDCD4, SUPT3H, ERG, ARL8B, PLEKHM3, ZBTB21, ITK, DTX3L, GALNT15, C1QB, XRCC4, COG6, CR1, PSMB11, GIMAP1, KBTBD3, OCA2, ZFP62, PPM1L, SRBD1, DSTN, XRN2, MLH1, CHST4,
GBGT1, RNF125, HOPX, SDR16C5, BBS1, POP4, GPX8, AKAP12, KCNH8, EDA2R, KANK1, SYT16, GPT2, FRZB, PARP12, CHDH, ACTR2, RAD1, ZNF48, KIAA1210, PRSS35, IGF2, FAM218A, YY1, LDAH,
USP9Y, SLA, TMPO, ANKIB1, ASPHD2, GLB1L3, ACTBL2, TMEM74, GCC2, TMEM255A, ZNF10, TMPRSS11F, SLITRK5, MPZL2, CNKSR3, KLHL21, FAM13C, RAX, PLGLB2, SPIRE2, PCSK5, MAGEB10, SERINC1, PLGLB1, THAP6,
INS-IGF2, TRMT112, PABIR3, GNAL, GREM1, LMBRD2, SBF2, CACHD1, PGRMC1, PLS1, ZC3H15, TRIM23, DIAPH2, DYNC1I1, RASL12, CPLX4, GSPT1, MTRF1L, RSBN1, PASK, LCMT2, PIGY, TNFAIP6, INHA, WDHD1,
LIMA1, PDP1, RABGEF1, ZFX, IRAK4, SH3RF1, TUFM, IFRD1, MTPAP, RARB, HTR1F, EGFLAM, OPRM1, ERMAP, CD2AP, INPP5F, KCTD2, CD53, CD276, POFUT3, TBCEL, SF3B1, PVRIG, NAA30, ERMN,
HNMT, ZNF559, NAA16, DPY19L1, CHST2, MOB1A, HARBI1, CPED1, DNAJC6, PAX9, GJB2, KIF5B, RPS7, FUT2
